GO0050848 regulation of calcium mediated signaling
Homo sapiens, miEAA, miRWalk GO mature

microRNAs (3):
hsa-miR-124-3p hsa-miR-148b-3p hsa-miR-1-3p
